# pseudouridylate synthase activity

Organism: Aspergillus nidulans FGSC A4
Source: Gene Ontology annotations
Aspect: molecular function
Evidence codes: IBA biological aspect of ancestor; IEA electronic annotation; ISA sequence alignment

Catalysis of the reaction: D-ribose 5-phosphate + uracil = H2O + pseudouridine 5'-phosphate.

Genes annotated directly (2):
- cbf5 (pseudouridine synthase swoC): enables, ISA PMID:14573468
- ANIA_07471 (pseudouridine-5'-phosphate glycosidase/carbohydrate kinase family protein): enables, IBA; IEA

Identifier: GO:0004730
Synonyms: pseudouridine monophosphate synthase activity; pseudouridine-5'-phosphate glycosidase activity
Parent terms: is a hydro-lyase activity
